# ncRNA processing (GO:0034470)

Organism: Danio rerio
Source: FishEnrichr library GO Biological Process 2018
Set type: genes annotated to a Gene Ontology biological process

Genes (42):
- ago2 (argonaute RISC catalytic component 2)
- bms1 (BMS1 ribosome biogenesis factor)
- bysl (bystin like)
- dicer1 (dicer 1, ribonuclease III)
- dis3 (DIS3 exosome endoribonuclease and 3'-5' exoribonuclease)
- dis3l (DIS3 like exosome 3'-5' exoribonuclease)
- dis3l2 (DIS3 like 3'-5' exoribonuclease 2)
- dkc1 (dyskerin pseudouridine synthase 1)
- drosha (drosha ribonuclease III)
- ebna1bp2 (EBNA1 binding protein 2)
- gar1 (GAR1 ribonucleoprotein)
- gnl3l (G protein nucleolar 3 like)
- imp3 (IMP U3 small nucleolar ribonucleoprotein 3)
- imp4 (IMP U3 small nucleolar ribonucleoprotein 4)
- ints11 (integrator complex subunit 11)
- ints4 (integrator complex subunit 4)
- lin28ab (lin-28 RNA binding posttranscriptional regulator Ab)
- mdn1 (midasin AAA ATPase 1)
- mrpl44 (mitochondrial ribosomal protein L44)
- mrto4 (MRT4 homolog, ribosome maturation factor)
- nol6 (nucleolar protein 6 (RNA-associated))
- nol9 (nucleolar protein 9)
- nop10 (NOP10 ribonucleoprotein homolog (yeast))
- nucleolin (nucleolin multifunctional protein)
- pih1d1 (PIH1 domain containing 1)
- pih1d2 (PIH1 domain containing 2)
- pop1 (POP1 homolog, ribonuclease P/MRP subunit)
- pop4 (POP4 homolog, ribonuclease P/MRP subunit)
- pop7 (POP7 homolog, ribonuclease P/MRP subunit)
- rpf1 (ribosome production factor 1 homolog)
- rpp21 (ribonuclease P subunit p21)
- rpp30 (ribonuclease P/MRP 30 subunit)
- rps7 (ribosomal protein S7)
- rrp1 (ribosomal RNA processing 1)
- rrp7a (ribosomal RNA processing 7 homolog A)
- srrt (serrate RNA effector molecule homolog (Arabidopsis))
- thg1l (tRNA-histidine guanylyltransferase 1-like)
- trnt1 (tRNA nucleotidyl transferase, CCA-adding, 1)
- tut1 (terminal uridylyl transferase 1, U6 snRNA-specific)
- wdr18 (WD repeat domain 18)
- wdr36 (WD repeat domain 36)
- wdr55 (WD repeat domain 55)
